GO term: double-strand break repair
Species: Arabidopsis thaliana
Database: Gene Ontology annotations
Description: The repair of double-strand breaks in DNA via homologous and nonhomologous mechanisms to reform a continuous DNA helix.
Identifier: GO:0006302
Parent terms: is a DNA repair
Child terms with annotated genes: double-strand break repair via homologous recombination (100); DNA double-strand break processing (8); double-strand break repair via nonhomologous end joining (15); double-strand break repair via single-strand annealing (1); mitochondrial double-strand break repair (2); double-strand break repair involved in meiotic recombination (4)
Aspect: biological process
Evidence codes: IBA biological aspect of ancestor; IEA electronic annotation; IMP mutant phenotype

Genes annotated directly (15):
- emb1379 (embryo defective 1379): acts upstream of or within, IMP PMID:28207059
- XRCC3 (homolog of X-ray repair cross complementing 3 (XRCC3)): acts upstream of or within, IMP PMID:14726957
- Pol{lambda} (DNA polymerase lambda (POLL)): acts upstream of or within, IMP PMID:21227935
- ATLIG4 (DNA ligase IV): acts upstream of or within, IMP PMID:19070688
- LIG1 (DNA ligase 1): involved in, IMP PMID:19558640
- KU80 (Ku80 family protein): acts upstream of or within, IMP PMID:19070688
- SYN2 (Rad21/Rec8-like family protein): acts upstream of or within, IMP PMID:19070688; IMP PMID:25511710
- RAD50 (DNA repair-recombination protein (RAD50)): acts upstream of or within, IMP PMID:11169180 | involved in, IEA; IBA
- TK1a (Thymidine kinase): involved in, IMP PMID:25537647
- AT1G34770 (melanoma-associated antigen G1-like protein): acts upstream of or within, IMP PMID:28207059
- SYN4 (sister chromatid cohesion 1 protein 4): acts upstream of or within, IMP PMID:25511710
- RAD51 (RAS associated with diabetes protein 51): acts upstream of or within, IMP PMID:17921313
- POLGAMMA1 (polymerase gamma 1): acts upstream of or within, IMP PMID:21427281 | involved in, IBA
- MIM (P-loop containing nucleoside triphosphate hydrolases superfamily protein): acts upstream of or within, IMP PMID:19070688 | involved in, IEA
- ATMND1 (Mnd1 family protein): acts upstream of or within, IMP PMID:16442857

Genes annotated directly: involved in, IBA (10):
- ARP9 (actin-related protein 9)
- AT1G11800 (endonuclease/exonuclease/phosphatase family protein)
- AT4G32700 (MUS308 and mammalian DNA polymerase-like protein)
- AT5G22470 (poly ADP-ribose polymerase 3)
- BRCC36B (Mov34/MPN/PAD-1 family protein)
- EME1A (essential meiotic endonuclease 1A)
- EME1B (essential meiotic endonuclease 1B)
- PARP1 (poly(ADP-ribose) polymerase 2)
- PARP2 (poly(ADP-ribose) polymerase)
- POLGAMMA2 (polymerase gamma 2)

Genes annotated directly: involved in, IEA (9):
AT1G61410, AT5G39770, ATM, ERCC1, MRE11, MUS81, NBS1, RAD52-1, XRCC4

Further genes annotated to more specific terms (108):
PPX2, PRL, SNM1, KU70, AT3G12460, BARD1, SLD5, NAP1;1, AT4G02110, AT4G19130, RPA70C, BRCA1, PSF2, RECQL2, RHL2, DSS1(I), AT1G19025, DMC1, MCM4, AT1G31760, GR1, AT3G14890, AT1G27880, RECQ4A, ATR,
NAP1;2, AT2G33640, UVH1, BRCA2(IV), SPO11-2, AT4G29560, MCM8, SSN2, FANCM, AT3G23255, SYN3, RMI1, AT4G14970, CDC45, MCM6, RAD51D, WRNEXO, AT3G60310, MCM5, RAD4, RAD52-2, ATSPO11-1, SGA2, RAD5, RAD51B,
AT2G45700, RecQl3, NAP1;3, EMB2773, SMC6A, NRP2, RECQ4B, ASF1B, AT3G12440, AT1G56310, RPA2, AT2G36110, RPA70B, SMC5, AT1G20720, NRP1, RPA70D, AT4G13885, TSK, NAP1;4, REV3, SDS, RAD51C, MCM3, AT2G05642,
AT5G06450, PPX1, HPY2, MCM9, AT3G11770, ATXRCC1, RPA32B, CTF7, AT1G20750, FAS2, DSS1(V), FAS1, AT3G62320, AT5G65740, RECQSIM, AT4G05360, AT5G63690, AT5G24275, RPA1A, BRCA2B, RECQI1, ETL1, RAD54, LIG6, AT1G52950,
ELF7, GMI1, XRCC2, MCM2, AT3G12410, AT5G48350, AT3G12430, AT3G12470
